# membrane fission

Organism: Homo sapiens
Source: Harmonizome dataset GO Biological Process Annotations 2023
Set type: biological process
Association: gene-biological process associations from curated gene annotations
Measurement: association by literature curation

A process that is carried out at the cellular level which results in the separation of a single continuous membrane into two membranes. (Gene Ontology, GO_0090148)

Genes (39):
- TSG101 (tumor susceptibility 101)
- MVB12A (multivesicular body subunit 12A)
- HGS (hepatocyte growth factor-regulated tyrosine kinase substrate)
- EXOC3 (exocyst complex component 3)
- CHMP7 (charged multivesicular body protein 7)
- EXOC5 (exocyst complex component 5)
- EXOC2 (exocyst complex component 2)
- VPS37A (VPS37A subunit of ESCRT-I)
- STAM2 (signal transducing adaptor molecule 2)
- EXOC6 (exocyst complex component 6)
- CHMP2A (charged multivesicular body protein 2A)
- VPS4A (vacuolar protein sorting 4 homolog A)
- EXOC6B (exocyst complex component 6B)
- SNF8 (SNF8 subunit of ESCRT-II)
- VPS4B (vacuolar protein sorting 4 homolog B)
- UBAP1 (ubiquitin associated protein 1)
- VPS37C (VPS37C subunit of ESCRT-I)
- VPS37B (VPS37B subunit of ESCRT-I)
- EXOC4 (exocyst complex component 4)
- DNM1L (dynamin 1L)
- CHMP4A (charged multivesicular body protein 4A)
- CHMP3 (charged multivesicular body protein 3)
- EXOC8 (exocyst complex component 8)
- CHMP1B (charged multivesicular body protein 1B)
- CHMP5 (charged multivesicular body protein 5)
- CHMP4C (charged multivesicular body protein 4C)
- SH3GLB1 (SH3 domain containing GRB2 like, endophilin B1)
- VPS36 (vacuolar protein sorting 36 homolog)
- TMCC1 (transmembrane and coiled-coil domain family 1)
- CHMP2B (charged multivesicular body protein 2B)
- VPS37D (VPS37D subunit of ESCRT-I)
- SPAST (spastin)
- CHMP1A (charged multivesicular body protein 1A)
- VPS28 (VPS28 subunit of ESCRT-I)
- CORO1C (coronin 1C)
- EXOC7 (exocyst complex component 7)
- STAM (signal transducing adaptor molecule)
- VPS25 (vacuolar protein sorting 25 homolog)
- CHMP6 (charged multivesicular body protein 6)

Link: http://amigo.geneontology.org/amigo/term/GO_0090148
